Phenotype: premature cell cycle arrest in mitotic G1 phase in response to nitrogen starvation
Species: Schizosaccharomyces pombe
Database: PomBase single-locus phenotype annotations
Description: A cellular process phenotype in which the occurrence of cell cycle arrest in response to nitrogen starvation occurs in G1 phase, but begins earlier than normal.
Identifier: FYPO:0001112
Synonyms: advanced cell cycle arrest in mitotic G1 phase during cellular response to nitrogen starvation; advanced cell cycle arrest in mitotic G1 phase in response to nitrogen depletion; advanced cell cycle arrest in mitotic G1 phase in response to nitrogen starvation; premature cell cycle arrest in mitotic G1 phase in response to nitrogen deprivation; premature mitotic cell cycle arrest in G1 phase in response to nitrogen starvation; premature mitotic G1 arrest in response to nitrogen starvation
Parent terms: is a decreased cell cycle arrest in mitotic G1 phase in response to nitrogen starvation

Genes whose perturbation gives this phenotype (9):
- gaf1 (DNA-binding transcription factor, nutrient sensing, zf-GATA-type Gaf1): gaf1delta (deletion, Flow cytometry data) PMID:22900017
- pat1 (serine/threonine protein kinase Ran1/Pat1): pat1-114 (amino_acid_mutation, Not assayed or wild type, Flow cytometry data) PMID:3870979
- ptc4 (mitochondrial serine/threonine protein phosphatase PP2C catalytic subunit Ptc4): ptc4delta (deletion, Flow cytometry data) PMID:10436019
- puc1 (G1 cyclin Puc1): puc1delta (deletion, Flow cytometry data) PMID:8006074
- rep2 (transcriptional activator MBF subunit Rep2): rep2delta (deletion, Flow cytometry data) PMID:7588609
- rgs1 (G-protein-signaling regulator Rgs1): rgs1delta (deletion, Flow cytometry data) PMID:11554925
- srk1 (MAPK-activated protein kinase Srk1): srk1delta (deletion, microscopy) PMID:19417002
- ste11 (DNA-binding transcription factor Ste11): ste11-T305D,T317D (amino_acid_mutation, Not assayed or wild type, Flow cytometry data) PMID:15713656; ste11-T173A,S218A (amino_acid_mutation, Not assayed or wild type, Flow cytometry data) PMID:15713656
- tip41 (TIP41 type 2a phosphatase regulator Tip41): tip41delta (deletion, Flow cytometry data) PMID:16297994
